# geographic

Organism: Homo sapiens
Source: Harmonizome dataset GeneRIF Biological Term Annotations
Set type: biological term
Association: gene-biological term associations from literature-supported statements describing functions of genes
Measurement: association by literature curation

Genes (43):
- CX3CR1 (C-X3-C motif chemokine receptor 1)
- SMN1 (survival of motor neuron 1, telomeric)
- INSR (insulin receptor)
- HLA-DQA1 (major histocompatibility complex, class II, DQ alpha 1)
- GJB2 (gap junction protein beta 2)
- TGFBI (transforming growth factor beta induced)
- SRD5A2 (steroid 5 alpha-reductase 2)
- PRNP (prion protein (Kanno blood group))
- MYD88 (MYD88 innate immune signal transduction adaptor)
- TP53 (tumor protein p53)
- ADRB3 (adrenoceptor beta 3)
- HLA-DPB1 (major histocompatibility complex, class II, DP beta 1)
- C3 (complement C3)
- PINK1 (PTEN induced kinase 1)
- CHRNA4 (cholinergic receptor nicotinic alpha 4 subunit)
- GSTM3 (glutathione S-transferase mu 3)
- ACKR1 (atypical chemokine receptor 1 (Duffy blood group))
- KIR3DL1 (killer cell immunoglobulin like receptor, three Ig domains and long cytoplasmic tail 1)
- IGHV3-21 (immunoglobulin heavy variable 3-21)
- BRAF (B-Raf proto-oncogene, serine/threonine kinase)
- HTT (huntingtin)
- CPB2 (carboxypeptidase B2)
- CFHR3 (complement factor H related 3)
- BCL2 (BCL2 apoptosis regulator)
- CFH (complement factor H)
- HTRA1 (HtrA serine peptidase 1)
- ARMS2 (age-related maculopathy susceptibility 2)
- ALK (ALK receptor tyrosine kinase)
- HHEX (hematopoietically expressed homeobox)
- HMBS (hydroxymethylbilane synthase)
- TTR (transthyretin)
- CTLA4 (cytotoxic T-lymphocyte associated protein 4)
- IDE (insulin degrading enzyme)
- KIF11 (kinesin family member 11)
- BRCA2 (BRCA2 DNA repair associated)
- VDR (vitamin D receptor)
- TGFB1 (transforming growth factor beta 1)
- SERPINA1 (serpin family A member 1)
- CFTR (CF transmembrane conductance regulator)
- CFHR1 (complement factor H related 1)
- CDKN2A (cyclin dependent kinase inhibitor 2A)
- CAPN10 (calpain 10)
- TLR3 (toll like receptor 3)
